Disease: hereditary nonpolyposis colorectal cancer type 7
Species: Homo sapiens
Database: Alliance of Genome Resources disease annotations
Description: A Lynch syndrome that has material basis in mutation in the MLH3 gene on chromosome 14q24.3.
Identifier: DOID:0070276
Synonyms: hereditary nonpolyposis colorectal cancer-7; HNPCC7; MLH3-related Lynch syndrome
Parent terms: is a Lynch syndrome
Evidence codes: IAGP association of genotype and phenotype; IEA electronic annotation

Associated genes (1):
- MLH3 (mutL homolog 3): implicated via orthology, IEA based on MLH3 (Sce) | implicated, IAGP
